Disease: borna disease
Species: Rattus norvegicus
Database: Alliance of Genome Resources disease annotations
Description: A viral infectious disease that results in infection, which affects dopaminergic neurotransmission located in central nervous system, has material basis in Borna disease virus (Orthobornavirus bornaense), which is transmitted by contact with infected oronasal secretions. The infection has symptom mood disturbances, has symptom behaviour disturbances, has symptom cognitive disturbances, has symptom neurologic disturbances, and has symptom movement impairment.
Identifier: DOID:5154
Synonyms: enzootic encephalomyelitis
Parent terms: is a Central Nervous System Infections; is a Animal Diseases; is a Mononegavirales Infections
Evidence codes: IEP expression pattern

Associated genes (24):
- Aldoc (aldolase, fructose-bisphosphate C): marker, IEP PMID:17182680
- Atf4 (activating transcription factor 4): marker, IEP PMID:16912310
- Atf6 (activating transcription factor 6): marker, IEP PMID:16912310
- Bdnf (brain-derived neurotrophic factor): marker, IEP PMID:11175319
- Cd44 (CD44 molecule): marker, IEP PMID:16612977
- Cx3cl1 (C-X3-C motif chemokine ligand 1): marker, IEP PMID:12053272
- Cx3cr1 (C-X3-C motif chemokine receptor 1): marker, IEP PMID:12053272
- Ddit3 (DNA-damage inducible transcript 3): marker, IEP PMID:16912310
- Eif2a (eukaryotic translation initiation factor 2A): marker, IEP PMID:16912310
- Gja1 (gap junction protein, alpha 1): marker, IEP PMID:18538309
- Gjb6 (gap junction protein, beta 6): marker, IEP PMID:18538309
- Igf1 (insulin-like growth factor 1): marker, IEP PMID:11175319
- Il16 (interleukin 16): marker, IEP PMID:14698845
- Mif (macrophage migration inhibitory factor): marker, IEP PMID:11870869
- Mt3 (metallothionein 3): marker, IEP PMID:16612977
- Ngf (nerve growth factor): marker, IEP PMID:11175319
- Ntf3 (neurotrophin 3): marker, IEP PMID:11175319
- Ntrk2 (neurotrophic receptor tyrosine kinase 2): marker, IEP PMID:11175319
- Ntrk3 (neurotrophic receptor tyrosine kinase 3): marker, IEP PMID:11175319
- Parg (poly (ADP-ribose) glycohydrolase): marker, IEP PMID:18057239
- Parp1 (poly (ADP-ribose) polymerase 1): marker, IEP PMID:18057239
- S100b (S100 calcium binding protein B): marker, IEP PMID:17376896
- Slc6a4 (solute carrier family 6 member 4): marker, IEP PMID:12106671
- Xbp1 (X-box binding protein 1): marker, IEP PMID:16912310
